Organism: Candida dubliniensis CD36
Source: Gene Ontology annotations
Aspect: molecular function
Evidence codes: IEA electronic annotation

Genes annotated directly (1):
- SLA1 (cytoskeletal protein-binding protein): enables, IEA

Further genes annotated to more specific terms (4):
GPD1, GPD2, MGE1, TBF1

GO term: identical protein binding
Binding to an identical protein or proteins.
Identifier: GO:0042802
Synonyms: isoform-specific homophilic binding
Parent terms: is a protein binding
Child terms with annotated genes: protein homodimerization activity (4)
